Organism: Danio rerio
Source: FishEnrichr library GO Biological Process GeneRIF Predicted zscore
Set type: genes predicted for the term from their co-expression with genes already linked to it

Genes (54):
- appb (amyloid beta precursor protein b)
- asic1a (acid sensing ion channel subunit 1a)
- asic2 (acid sensing ion channel subunit 2)
- atp6v0cb (ATPase H+ transporting V0 subunit cb)
- atp6v1b2b (ATPase H+ transporting V1 subunit B2b)
- ccdc136b (coiled-coil domain containing 136b)
- ccdc28b (coiled-coil domain containing 28B)
- clstn1 (calsyntenin 1)
- cnbpb (CCHC-type zinc finger, nucleic acid binding protein b)
- cplx2a (complexin 2a)
- crhb (corticotropin releasing hormone b)
- crim1 (cysteine rich transmembrane BMP regulator 1 (chordin-like))
- diras1a (DIRAS family GTPase 1a)
- draxina (dorsal inhibitory axon guidance protein a)
- elocb (elongin C paralog b)
- elovl4a (ELOVL fatty acid elongase 4a)
- fabp7a (fatty acid binding protein 7, brain, a)
- fez1 (fasciculation and elongation protein zeta 1 (zygin I))
- fgf1a (fibroblast growth factor 1a)
- fosab (Fos proto-oncogene, AP-1 transcription factor subunit b)
- get1 (guided entry of tail-anchored proteins factor 1)
- gja1b (gap junction protein alpha 1b)
- hsp70.3 (heat shock cognate 70-kd protein, tandem duplicate 3)
- hsp90aa1.2 (heat shock protein 90 alpha family class A member 1, tandem duplicate 2)
- kif1b (kinesin family member 1B)
- kif3a (kinesin family member 3A)
- LOC100149700
- maptb (microtubule-associated protein tau b)
- mif (macrophage migration inhibitory factor)
- mlc1 (modulator of VRAC current 1)
- msi2b (musashi RNA-binding protein 2b)
- mstna (myostatin a)
- npas4a (neuronal PAS domain protein 4a)
- npy (neuropeptide Y)
- nr2f1a (nuclear receptor subfamily 2, group F, member 1a)
- nsfa (N-ethylmaleimide-sensitive factor a)
- nsmfb (NMDA receptor synaptonuclear signaling and neuronal migration factor b)
- ntn1b (netrin 1b)
- pcdh17 (protocadherin 17)
- pth2 (parathyroid hormone 2)
- ptmaa (prothymosin alpha a)
- qki2 (QKI, KH domain containing, RNA binding 2)
- rac3b (Rac family small GTPase 3b)
- s100b (S100 calcium binding protein, beta (neural))
- s1pr1 (sphingosine-1-phosphate receptor 1)
- slc1a2b (solute carrier family 1 member 2b)
- slc4a4a (solute carrier family 4 member 4a)
- snap25a (synaptosome associated protein 25a)
- stmn4 (stathmin-like 4)
- tcf7l2 (transcription factor 7 like 2)
- tlr1 (toll-like receptor 1)
- tlr20.2 (toll-like receptor 20, tandem duplicate 2)
- vamp2 (vesicle-associated membrane protein 2)
- zic2a (zic family member 2 (odd-paired homolog, Drosophila), a)

Set: snRNA (adenine-N6)-methylation (GO:0120049)
